ferric-enterobactin import into cell
Escherichia coli K-12, Gene Ontology annotations

A process in which ferric-enterobactin, the iron-bound form of the siderophore enterobactin, is transported into the cell by specific cell surface receptors.

Identifier: GO:0015685
Parent terms: is a siderophore-iron import into cell
Aspect: biological process
Evidence codes: IBA biological aspect of ancestor; IDA direct assay; IEA electronic annotation; IMP mutant phenotype

Genes annotated directly (7):
- fepA (ferric enterobactin outer membrane transporter): acts upstream of or within, IMP PMID:2201687; IDA PMID:8471822; IMP PMID:9114029
- fepD (ferric enterobactin ABC transporter membrane subunit FebD): acts upstream of or within, IMP PMID:1787794
- fepC (ferric enterobactin ABC transporter ATP binding subunit): acts upstream of or within, IMP PMID:1787794; IMP PMID:3011753 | involved in, IBA
- fepG (ferric enterobactin ABC transporter membrane subunit FepG): acts upstream of or within, IMP PMID:1787794
- fecE (ferric citrate ABC transporter ATP binding subunit): involved in, IBA
- fepB (ferric enterobactin ABC transporter periplasmic binding protein): acts upstream of or within, IMP PMID:3011753 | involved in, IBA
- fepE (polysaccharide co-polymerase family protein FepE): acts upstream of or within, IMP PMID:2956250

Complexes and other annotated entities (1):
- Ferric-enterobactin outer membrane transporter complex: involved in, IEA
